microRNA set: GO0005245 voltage gated calcium channel activity
Species: Homo sapiens
Database: miEAA, miRWalk GO mature

microRNAs (38):
hsa-let-7a-5p hsa-let-7b-5p hsa-let-7c-5p hsa-let-7d-5p hsa-miR-1-3p hsa-miR-103a-3p hsa-miR-106b-5p hsa-miR-124-3p hsa-miR-132-3p hsa-miR-133a-3p hsa-miR-140-5p hsa-miR-142-3p hsa-miR-148b-3p hsa-miR-155-5p hsa-miR-16-5p hsa-miR-17-5p hsa-miR-186-5p hsa-miR-18a-3p hsa-miR-192-5p hsa-miR-196a-5p hsa-miR-196b-5p hsa-miR-21-5p hsa-miR-215-5p hsa-miR-26b-5p hsa-miR-32-5p
hsa-miR-324-3p hsa-miR-330-3p hsa-miR-331-3p hsa-miR-335-5p hsa-miR-34a-5p hsa-miR-484 hsa-miR-503-5p hsa-miR-652-3p hsa-miR-7-5p hsa-miR-744-5p hsa-miR-92a-3p hsa-miR-92b-5p hsa-miR-93-5p
